Organism: Homo sapiens
Source: Enrichr library Rummagene kinases
Set type: gene sets mined from supplementary tables of open-access papers
Resource: https://rummagene.com/

Genes (12):
NOTCH1 TSC1 TSC2 FGFR3 FBXW7 FGFR1 FGFR2 MTOR TP53 NFE2L2 VHL NF1

Gene set: PMC7937332-13058 2021 1411 MOESM1 ESM.docx-0-STK11 STK11
Study: PMC7937332
